# ESRRG

Organism: Mus musculus
Source: Enrichr library JASPAR PWM Mouse 2025
Set type: genes with a predicted binding motif of a transcription factor near the promoter
Resource: https://jaspar.elixir.no/

Genes (2499):
4833439L19Rik, Aadacl2, Aadacl4, Aanat, Aars1, Aars2, Aass, Aatf, Abca13, Abcb10, Abcb11, Abcb1b, Abcb9, Abcc1, Abcc12, Abcc8, Abhd14a, Abhd14b, Abhd17c, Abra, Acaa1a, Acaca, Acad10, Acadl, Acbd5,
Accsl, Ace, Ache, Aco1, Acot1, Acot8, Acot9, Acox2, Acp2, Acp4, Acrv1, Acsbg1, Acsm1, Actg1, Actl6b, Actl7b, Actr3b, Acy3, Adam20, Adam21, Adcy7, Add2, Adgrf3, Adgrg2, Adgrg3,
Adora2a, Adpgk, Adra1d, Aebp2, Aff1, Afg1l, Afg2b, Agbl1, Agbl4, Aggf1, Agmo, Ago3, Agpat4, Agtr2, Ahcy, Ahr, Ahsa1, Aicda, Aida, Aifm1, Aifm2, Aimp1, Aipl1, Ak3, Akain1,
Akap17a, Akap3, Akna, Akr1b1, Akr1b10, Alcam, Aldh1a1, Aldh3b1, Aldh3b2, Aldob, Alkbh5, Alkbh6, Alkbh7, ALPP, Alx4, Alyref, Ambn, Ambp, Ambra1, Amhr2, Amn, Amot, Anapc1, Anapc15, Angel1,
Angptl1, Angptl2, Angptl7, Ankle1, Ankmy1, Ankrd13c, Ankrd13d, Ankrd16, Ankrd37, Ankrd44, Anks3, Ano3, Ano5, Ano8, Antxrl, Anxa5, Anxa6, Aoc1, Ap1g1, Ap1s1, Ap5b1, Ap5s1, Apeh, Apex1, Apip,
Aplf, Apmap, Apoc1, Apoc3, Apol7a, Apoo, Aprt, Aqr, Arfip2, Arhgap1, Arhgap12, Arhgap19, Arhgap26, Arhgap36, Arhgap40, Arhgap8, Arhgap9, Arhgdig, Arid5a, Arl14ep, Arl15, Arl6ip1, Armc1, Armh1, Arpc1b,
Arpc2, Arpp19, Arrb2, Arsk, Artn, Arx, As3mt, Asap2, Asb12, Asb13, Asb14, Asb15, Asb16, Asb4, Asb5, Asb6, Asb8, Ascc3, Asic2, Aspdh, Atad2, Atad3a, Atat1, Atf4, Atg4a,
Atp13a3, Atp13a4, Atp1a2, Atp1a3, Atp1a4, Atp2a1, Atp2a3, Atp5f1c, Atp5f1e, Atp5mc3, Atp5mf, ATP5MGL, Atp5mj, Atp5pf, Atp5po, Atp6v0d2, Atp6v1c2, Atp6v1f, Atp6v1g2, Atp7a, Atp9b, Atrn, Rad54l, Atxn2, Aurkaip1,
Aurkb, Aurkc, B2m, B3galnt2, Bag3, Batf3, Bax, Baz1a, Bbln, Bcl11b, Bcl2a1a, Bcl2l12, Bcl7a, Bclaf1, Bdh1, Bex2, Bglap, Bhlha15, Bicdl2, Birc3, Blnk, Bloc1s6, Bltp3a, Bltp3b, Blvra,
Bmp6, Bmpr1b, Bnip1, Bnip2, Bola1, Bphl, Bpi, Bpifa1, Bpifa2, Bpifb1, Bpifb4, Bpifb6, Bpifc, Brcc3, Bri3bp, Brip1, Brms1l, Brox, Brsk1, Bsg, Bsnd, Btbd16, Btbd2, Btbd8, Btc,
Btnl2, Bzw1, C1galt1, C1qc, C1ql1, C1qtnf2, C1qtnf3, C1qtnf5, C1qtnf6, C1QTNF9B, C1ra, C1s1, C2cd3, C4a, C5ar1, Ca1, Ca8, Cacna2d4, Cadm2, Calcoco2, Calml3, CALML5, Camta1, Caprin1, Card11,
Card9, Casp6, Casq2, Cbarp, Cbfa2t2, Cbln3, Cbr1, Cbx1, Ccdc106, Ccdc117, Ccdc13, Ccdc137, Ccdc146, Ccdc148, Ccdc185, Ccdc201, Ccdc22, Ccdc24, Ccdc28b, Ccdc30, Ccdc32, Ccdc33, Ccdc47, Ccdc68, Ccdc69,
Ccdc81, Ccl2, CCL21, Ccl22, CCL23, Ccl24, Ccl27a, Ccl8, Ccndbp1, Ccnjl, Ccnq, Ccnt1, Ccr1, Ccr6, Cd151, Cd164, Cd200r1, Cd209a, Cd209b, Cd300c, Cd300ld, Cd300lf, Cd48, Cd69, Cd79b,
Cd8a, Cd93, Cdan1, Cdc34, Cdc42bpg, Cdc5l, Cdca4, Cdca7l, Cdh17, Cdh23, Cdhr5, Cdip1, Cdk19, Cdk2ap1, Cdkn2d, Cdkn3, Cdnf, Cdx1, Ceacam16, Ceacam19, Cel, Cela1, Cela3a, Cend1, Cenpi,
Cenpn, Cenpp, Cenpq, Cep128, Cep135, Cep295nl, Cep41, Cep83, Cers1, Cers3, Cers6, Ces1g, CES2, CES3, Cfap100, Cfap141, Cfap161, Cfap276, Cfap52, Cfh, Cgn, Ch25h, Chchd2, Chchd3, Chchd6,
Chd6, CHD9NB, Chek2, Chga, Chia1, Chlsn, Chmp6, Chpf2, Chrm5, Chrna4, Ciao3, Cib2, Cidea, Cilp, Cimap1c, Cimap3, Cimip2c, Cimip4, Cirop, Ckmt2, CLCA4, Clcf1, Clcn2, Clcn7, Cldn25,
Cldn3, CLDN34, Cldn4, Cldn5, Cldn7, Clec12b, Clec2d, CLEC4C, Clps, Cluh, Cma1, Cmc2, Cmtm1, Cmtm8, Cmya5, Cnga2, Cnot8, Cntfr, Cntln, Coasy, Cog2, Cog6, Coil, Col2a1, Col3a1,
Col9a2, Colq, Comt, Comtd1, Coprs, Cops3, Coq10a, Coro1c, Cotl1, Cox14, Cox5b, Cox6a1, Cox6a2, Cox6c, Cox7a2, Cpa1, Cpa4, Cpa6, Cplane2, Cplx1, Cplx4, Cpne2, Cpped1, Cpsf3, Cpt1a,
Cpxm2, Cracr2b, Crat, Crb2, Creb3l4, Creb5, Crisp2, Crocc2, Crot, Crx, Cryba4, Crybg1, Cryga, Crygb, Crym, Cs, Csf3, Csrp1, Cst3, Csta1, Cstb, Cstpp1, CTAG1B, Ctbs, Ctc1,
Cthrc1, Ctnna1, Ctnnb1, Ctps2, Ctsh, Ctu1, Ctxn3, Ctxnd2, Cubn, Cul4b, Cuzd1, Cwf19l1, Cxcl10, Cxcl16, Cxcl3, Cxcl9, Cxcr2, Cxxc1, Cyb5b, Cygb, Cyp17a1, Cyp19a1, CYP2A7, CYP2F1, Cyp2r1,
CYP3A5, Cyp4b1, CYP4F12, CYP4F2, CYP4F8, Cysltr1, Cyth4, Daam1, Dagla, Dbndd2, Dbr1, Dbx1, Dcaf13, Dck, Dct, Ddi2, Ddias, Ddit3, Ddr1, DDTL, Ddx11, Ddx19a, Ddx23, Ddx51, Ddx55,
Ddx60, Decr2, Dedd, Def6, Defa6, DEFB110, DEFB119, DEFB121, DEFB131B, DEFB132, Dennd2c, Dennd2d, Dennd6b, Derl3, Dgkb, Dgke, Dhcr24, Dhcr7, Dhdds, Dhps, Dhrs7b, Dhtkd1, Dhx34, Dhx40, Dhx8,
Dicer1, Dido1, Diras1, Disp1, Dkk1, Dlat, Dlgap1, Dlx4, Dmbt1, Dmpk, Dmrta2, Dmtf1, Dmwd, Dnaaf8, Dnah12, DNAH7, Dnai2, Dnajb5, Dnajc15, Dnajc17, Dnajc5g, Dnase2a, Dnlz, Dnmt3b, Dnph1,
Doc2a, Dok7, Dop1b, Dot1l, Gpt, Dpep2, Dpf2, Dph1, Dph2, Dph3, Dph7, Dpp3, Dpp7, Dppa2, Dpy19l1, Drp2, Dqx1, Dram1, Drc10, Dscc1, Dsg1a, Dsg2, Dsg4, Dsn1, Dthd1,
Dtnbp1, Duox1, Duoxa1, Dus2, Dusp15, Dusp18, Dvl1, DYNLT1, Dytn, Ebf4, Ebpl, Echs1, Eci2, Ecm1, Ecrg4, Ecsit, Ednra, Eea1, Eef1a2, Efcab10, Efcab6, Efcc1, Efemp2, Eftud2, Egfl7,
Ehbp1l1, Eid2, Eif1ax, Eif2ak2, Eif2ak4, Eif3i, Eif3l, Eif4a3, Eif4e, Eif4e3, Eif5a2, Eipr1, Elf3, Elmod3, Elof1, Elovl6, Elp4, Elp5, Emb, Emc3, Emc9, Eml2, Emp1, Endou, Eno1,
Enpep, Enpp1, Enpp6, Enpp7, Enthd1, Entpd3, Entpd4, Entpd8, Hlf, Epb41l4a, Epg5, Epha2, Ephb4, Ephx1, Epor, Ercc5, Erfe, Erg, Erh, Erich4, Erlin2, Ern2, ERVFRD-1, Etf1, Etfbkmt,
Etv6, Evc2, Evl, Evx1, Exosc4, Exosc9, Exph5, F8, Fabp3, Fabp6, Fabp7, Fahd1, Fam110d, Fam114a1, Fam117a, Fam124a, Fam149a, Fam151a, Fam167a, Fam177a, Fam199x, Fam217b, Fam222b, Fam234b, Fam237b,
FAM25G, FAM90A19, FAM9B, Fancd2, Fancg, Fars2, Fasl, Fastkd2, Fbh1, Fbln1, Fbxl13, Fbxo15, Fbxo21, Fbxo25, Fbxo27, Fbxo33, Fbxo39, Fbxw20, Fcer1g, Fcrla, Fdft1, Fem1c, Ffar1, Ffar3, Ffar4,
Fgf1, Fgf23, Fgf7, Fgf9, Flg, Fgl2, Fhip2b, Fhl2, Fhl5, Fibp, Fig4, Filip1l, Fitm1, Fitm2, Fkbp2, Fkbp3, Fkbp6, Fkbp8, Fmn1, Fmn2, Fmo1, Fmo4, Fndc8, Folr2, Fosl1,
Foxi2, Foxj1, Foxl3, Foxn4, Foxq1, Foxred1, Fpgs, Fpr2, Frat1, FRG2C, Frzb, Fscn2, Fsd1, Ftcd, FTL, Ftmt, Fuca1, Fundc2, Fus, Fut7, Fxr1, Fxyd1, Fxyd2, Fyb1, Fzr1,
G6pc1, G6pc2, Gabpa, Gabrd, Gad1, Gad2, Gadl1, Gal3st1, Galk1, Galnt2, Galnt5, Galntl6, Galp, Gapdh, Gapdhs, Gar1, Garre1, Gas2l2, Gas7, Gata1, Gata6, Gbe1, Gbp2, Gbp6, Gcgr,
Gcsh, Gdf15, Gdnf, Gfpt2, Gfy, Ggct, Gimap4, Gimap5, Gjb5, Gjb6, Gjd4, Gkn1, Glb1l, Glra3, Gls2, Glt6d1, Gltp, Cycs, Gmfb, Gml, Gmpr, Gna12, Gnal, Gnat1, Gnb3,
Gnb5, Gng11, Gng8, Gnl3, Gnpat, Gnpda1, Gnptab, Gnrhr, Golga1, Gorasp2, Gosr1, Got1l1, Got2, Gp6, Gpam, Gpcpd1, Gpd2, Gpihbp1, Gpm6a, Gpnmb, Gpr119, Gpr141, Gpr142, Gpr143, Gpr155,
Gpr161, Gpr162, Gpr35, Gpr55, Gpr68, Gpr82, Gpr88, Gprc6a, Gpx7, Gramd4, Grhpr, Grid2, Grin2d, Grk3, Grm1, Grxcr2, Gsdma, Gsdmc, Gsta5, Gstk1, Gstm1, Gstm4, Gsto1, Gsx2, Gtf2b,
Gtf2f1, GTF2H2C, Gtf3c1, Gtf3c2, Gtpbp6, Guca1b, Gucy1b1, Gucy2c, Gzmb, Gzmm, H1f2, H1f5, H1f8, H2ab2, H2ac21, H2ac4, H2al3, H2bc13, H2bc4, H4C15, Hacd3, Hadh, Hadha, Hadhb, Hagh,
Hal, Hamp, Has3, Havcr2, Hax1, Hbegf, Hc, Hcfc1r1, Hcn1, Hdac5, Hdac8, Hddc3, Hdhd2, Hdhd3, Hdx, Hebp1, Hebp2, Helt, Hepacam2, Herc1, Hes3, Hexa, Hexd, Hexim1, Hexim2,
Heyl, Hgsnat, Higd1c, Hint1, Hint3, HLA-DMB, HLA-DRA, Hmcn1, Hmg20b, Hmgb4, Hnf1a, Hnmt, Hnrnph2, Hoxd12, Hoxd8, Hpcal1, Hpdl, Hrc, Hsbp1l1, Hsd17b4, Hsd3b1, Hsdl2, Hsp90b1, Hspa14, Hspa8,
Hspa9, Hspb8, Hspd1, Hspe1, Htd2, Htr1a, Htr2a, Htra1, Htra2, Hus1, Huwe1, Hyou1, Iars1, Iba57, Idh3b, Idh3g, Idi2, Ifit1bl2, Ifit2, Ifna7, Ifngr1, Ifnl2, Ift122, Ift54, Ift70b,
Igfbp1, Igflr1, Igsf23, Igsf9, Ikzf3, Il11ra1, Il13, Il15ra, Il17f, Il18bp, Il19, Il1a, Il1r1, Il2, Il20rb, Il21, Il21r, Il22ra2, Il31ra, Il33, Il36b, Il6st, Il9r, Immp1l, Impa2,
Inca1, Incenp, Inpp5f, Inppl1, Insig2, Ints1, Ints10, Ipcef1, Ipo11, Ipo7, Iqcc, Iqgap3, Irf4, Irf5, Irgm1, Irgq, Irx4, Iscu, ISOC2, Ist1, Itfg1, Itga6, Itgax, Itih2, Itih3,
Itih4, Itm2b, Itpkc, Ivd, Iyd, Izumo1r, Izumo3, Jag1, Jmjd1c, Jph2, Kank2, Kansl3, Katnal2, Katnip, Kbtbd4, Kcna10, Kcna3, Kcne3, Kcng4, Kcnh8, Kcnj14, Kcnj8, Kcnk9, Kcns1, Kctd14,
Kctd15, Kctd19, Kctd20, Kctd21, Kctd7, Kdelr3, Kdf1, Kdm4c, Kdm5a, KHDC1L, Khk, Khnyn, KIAA0040, KIAA0586, KIAA1614, Kics2, Kidins220, Kif18a, Kif3b, Kifc1, Kiss1, Kiz, Klhdc2, Klhl14, Klhl18,
Klhl30, Klhl31, Klhl33, Klhl40, Klhl6, Klk1, Klk12, Klk6, Klrb1, Klrc1, Kmt5b, Kncn, Kpna1, Kpna3, Kprp, Kptn, Krt10, Krt16, Krt25, Krt7, KRTAP10-11, Krtap11-1, KRTAP13-3, Krtap3-3, Krtap4-1,
KRTAP4-12, KRTAP4-3, KRTAP4-5, KRTAP5-11, Krtap5-2, Krtap8-1, Ky, L3mbtl4, Lamc3, Lamtor5, Lce1m, Lck, Lcn6, Lct, Lctl, Ldah, Ldhb, Ldhd, Ldlr, Lenep, Leo1, Leprot, Letm1, Letmd1, Lhcgr,
Lif, LILRB5, Lima1, Limd1, Limk1, Lims2, Lin37, Lin7b, Lin9, Lipc, Liph, Lipt1, Lman1, Lmbr1, Lmo3, Lmtk2, Lnx1, LOC107987479, LOC112694756, LOC124905743, Loxhd1, LPA, Lpgat1, Lpp, Lrfn4,
Lrguk, Lrig3, Lrp12, Lrr1, Lrrc14b, Lrrc18, Lrrc19, Lrrc25, Lrrc34, Lrrc36, LRRC37A2, Lrrc38, Lrrc41, Lrrc46, Lrrc58, Lrrc61, Lrrc66, Lrrc69, Lrrc74a, Lrriq4, Lrtm2, Lsm4, Ltf, Ltv1, Ly6g6f,
Ly6k, LY6S, Lynx1, Lypla1, Lyrm4, Lyrm7, Lyset, Lyz1, LYZL2, Lyzl4, Lzic, Lztr1, Lzts1, Mad1l1, Mad2l1bp, Magea10, Mageb16, Mageb18, Mageb6-ps, MAGEC3, Magee2, Mall, Man1b1, Man2b2, Manbal,
Mansc1, Maob, Map4k5, Map6, Mapk1, Mapk9, Mapkap1, Mapkapk3, Mapre3, Marchf8, Marcol, Mbd4, Mboat4, Mboat7, Mcfd2, Mcm3ap, Mcm7, Mcoln2, Mcrip1, Mcrip2, Mdfic, Mdh1b, Mdn1, Meaf6, Med12l,
Med19, Medag, Meiob, Meltf, Men1, Metap1, Metap2, Mettl15, Mettl24, Mfap2, Mfsd6, Mgat4d, Mgst2, Mib2, Mical2, Micall2, Midn, Mien1, Mier1, Milr1, Mink1, Miox, Mkln1, Mlana, Mlf1,
Mlh3, Mlst8, Mlxipl, Mmab, Mmd, Mmel1, Mmp12, Mmp13, Mmp25, Mmp28, Moap1, Mob1a, Mog, Mogat2, MORC2, Morf4l2, Mphosph9, Mpig6b, Mpp2, Mprip, Mrgprx1, Mrm1, Mro, Mrpl10, Mrpl16,
Mrpl18, Mrpl24, Mrpl30, Mrpl34, Mrpl36, Mrpl37, Mrpl4, Mrpl46, Mrpl47, Mrpl51, Mrps15, Mrps18a, Mrps18b, Mrps2, Mrps25, Mrps30, Mrps31, Mrps34, Mrps35, Mrps5, Ms4a13, MS4A6A, Ms4a8a, Msantd1, Msantd2,
Msantd4, Msantd5, Msantd7, Msln, Msx1, Mtarc1, Mtarc2, Mtch1, Mterf3, Mthfd1, Mthfd1l, Mthfd2, Mthfd2l, Mtres1, Mtrfr, Mtss1, Muc19, MUC3B, Muc5ac, Musk, Mvp, Mycbp2, Mycn, Myef2, Myh6,
Mylk, Myo1f, Myo1g, Myo3b, Myo9a, Myoz3, Myrf, Myrfl, Myzap, N4bp3, Naa10, Naa80, Naca, Nadk2, Nampt, Nanos1, Nanos2, Nanos3, Nanp, Naprt, Napsa, Nat8, Nav1, Ncapd2, Ncapg,
Nccrp1, Nckap1l, Nckap5l, Ncoa3, Ncoa4, Ncor2, Ncr1, Ndrg4, Ndufa10, Ndufa13, Ndufa2, Ndufa5, Ndufab1, Ndufaf1, Ndufc2, Ndufs3, Ndufs6, Ndufs8, Necab3, Nedd4l, Nedd9, Neil2, Nek10, Nek2, Nelfa,
Neu2, Neurl3, Neurod2, Nfe2l1, Nfilz, Nfs1, Ngrn, Nhlrc1, Niban3, Nicol1, Ninl, Nipsnap3a, Nkg7, Nkiras1, Nkx2-5, Nkx3-2, Nlgn1, Nlrp1a, Nlrp2, Nlrp3, Nlrp4e, Nlrp6, Nlrp9b, Nmnat1, Nmrk2,
Nnmt, Nnt, Noc4l, Nod1, Nodal, Nog, Nol12, Nol3, Nol6, Nol8, Nop14, Nostrin, Npas1, Npffr2, Nphs2, Npl, Npm2, Nppc, Npr2, Nprl3, Nr0b1, Nr0b2, Nr1d2, Nr1h3, Nr1i3,
Nrarp, Nrg4, Nrn1l, Nsmf, Nudt1, Nudt15, Nudt16, Nudt17, Nudt19, Nup210, Nxf2, Nxph1, Oas1b, Obp2b, Obsl1, Oca2, Ocel1, Odad2, Odf1, Ogdhl, Ogfr, Ogn, Opcml, OPN1MW3, Optc,
Or10a2, Or10a3, Or10ad1, OR10AG1, Or10c1, OR10G2, Or10g3, OR10H2, OR10K1, Or10s1, Or10w1, Or10x1, Or10z1, OR11A1, OR14C36, OR1A2, Or1b1, OR1I1, Or1n1, Or2a14, Or2ag2, OR2AJ1, OR2AK2, Or2at4, Or2d2,
Or2h1, OR2T5, Or2v1, Or2w1, Or2y1, Or3a1, Or4a15, OR4A16, Or4b1, Or4c12, Or4c15, Or4c3, OR4C46, Or4d2, Or4d5, Or4e1, Or4e2, Or4f17, Or4k15, Or4l1, Or4s2, OR4X1, OR4X2, Or51b6, Or51f1,
Or51q1, OR51V1, Or52h1, Or52n1, Or52n2, Or52r1, Or52w1, Or56a4, Or56b1, Or5a1, OR5AC2, Or5al1, Or5an1, Or5ap2, Or5b3, Or5d14, Or5d18, Or5d3, OR5H15, OR5J2, Or5k3, OR5M1, OR5P2, OR5P3, OR5T2,
Or6b3, Or6c65, Or6c70, Or6c76, OR7A17, OR7D4, OR7E24, OR7G1, OR7G2, OR7G3, Or8b12, Or8d1, Or8d2, Or8d4, OR8G5, OR8H3, Or8k3, Or9i1, Or9k2, Oscar, Osgep, Otop3, Otud3, Otud6a, Oxct1,
Oxld1, Oxnad1, Oxsm, Oxt, Oxtr, P2rx7, Pabpc1l2b, Pacrg, Pacs2, Padi6, Paip2b, Palmd, Pam16, Pank1, Papola, Paqr6, Parp1, Parp14, Parp9, Pasd1, Pax2, Pax9, Pbrm1, Pcdha2, Pcdhb4,
Pcdhb5, Pcdhga5, Pcgf5, Pck1, Pck2, Pcmtd1, Pcna, Pcsk1n, Pcsk4, Pcsk7, Pctp, Pcyt2, Pdcd1, Pde11a, Pde4a, Pde4d, Pde6h, Pde9a, Pdgfrl, Pdha2, Pdhx, Pdia2, Pdilt, Pdlim4, Pdpk1,
Pdxk, Pdzk1, Peds1, Pes1, Pex11g, Pex19, Pex39, Pfkfb1, Pfkfb2, Pfkfb4, Pfkm, Pgap6, Pgbd1, Pgk2, Pglyrp1, Pgpep1l, Phactr1, Phax, Phb1, Phf11, Phf24, Phgdh, Phka1, Phkb, Phyhip,
Pias1, Pias2, Pidd1, Pigk, Pigu, Pigyl, Pik3c2a, Pikfyve, Pinlyp, Pip5kl1, Pipox, Pir, Pitpnm1, Pkd1l2, Pkhd1l1, Pkia, Pkmyt1, Pkn1, Pkp2, Pla1a, Pla2g15, Pla2g2a, Pla2g4d, Pla2g4f, Plaat3,
Plac1, Plb1, Plbd1, Plcd4, Plcg1, Pld6, Plekhb2, Plekhg4, Plg, Plin1, Plin4, Plk2, Plk4, Pln, Plp1, Plp2, Plppr2, Plscr1, Plscr3, Plscr4, Plxnd1, Pm20d1, Pnliprp1, Pnliprp2, Pnma8b,
Pnoc, Pnpla8, Poc1a, Pofut3, Pofut4, Poglut1, Poglut2, Pola2, Polr1a, Polr1b, Polr2c, Polr2f, Polr2g, Polr2h, Polr3f, Polrmt, Pom121l12, Pomk, Pon3, Popdc2, Potefam1, Pou3f1, Ppara, Ppib, Ppm1a,
Ppm1k, Ppm1m, Ppme1, Ppp1r10, Ppp1r12a, Ppp1r21, Ppp1r26, Ppp1r27, PPP1R2B, Ppp1r3d, Ppp1r42, Ppp1r9b, Ppp2ca, Ppp2r5d, Ppp4r3c1, Ppp4r4, Ppy, PRAMEF7, Prcp, Prdx3, Prdx5, Prelid2, Prim2, Prkar1a, Prkar2a,
Prkcb, Prkcsh, Prkd2, Prkn, Prkra, Prl, Prlr, Prnp, Proc, Prom2, Prpf6, Prpf8, Prpsap1, Prr18, PRR23B, Prr29, Prr5l, Prrc1, Prrc2b, Prrx2, Prss2, Prss27, Prss33, Prss55, Prss56,
Prxl2b, Psd2, Psd3, Psenen, Psma7, Psmb11, Psmb5, Psmc1, Psmc4, Psmd13, Psmd9, Psme2, Psme4, Psmf1, Pspn, Pstk, Pstpip1, Ptar1, Ptdss1, Pgf, Pth1r, Ptov1, Ptpn13, Ptpn7, Ptprc,
Ptprcap, Ptpru, Pttg1, Pttg1ip2, Pura, PWWP4, Pxdn, Pxmp2, Pxmp4, Pxylp1, Pycr2, Pygm, Pyroxd1, Pzp2, Qrfpr, R3hdm4, Rab1b, Rab3b, Rab44, Rab5if, Rabep1, Rac2, Ramac, Ranbp1, Rapgef4,
Rassf6, Rassf9, Rb1cc1, Rbbp7, Rbm25, Rbmxl1, Rbpms2, Rcan1, Rcan2, Rcc2, Rd3l, Rdh16, Rdm1, Rec8, Recql5, Reep1, Reep4, REG1B, Rem1, Retnlb, Retsat, Rfc2, Rgs9bp, Rgsl1, Rhbdl1,
Rhcg, Rhog, Riiad1, Rilpl1, Rilpl2, Rimbp2, Ripply1, Ripply2, Rmdn2, Rnase1, Rnase10, Rnaseh1, RNASET2, Rnf122, Rnf126, Zfp36, Rnf151, Rnf167, Rnf182, Rnf19a, Rnf26, Rnf7, Rnpc3, Rnpep, Robo2,
Romo1, Rpf2, Rpl15, Rpl27a, Rpl35, Rpn1, Rpp14, Rps14, Rps17, Rps2, Rps6ka2, Rps6ka3, Rps7, Rrad, Rrh, Rrn3, Rsph10b, RSPH3, Rtel1, Rtl5, Rtl8c, Rtl9, Rtp1, Rtp3, Rubcnl,
Runx3, Rusf1, Rwdd2b, Rxfp2, Rxfp4, Rxrb, S100a11, S100a2, S100a9, S1pr3, S1pr4, Safb2, Samsn1, Sap30bp, Sarm1, Sart3, Sash3, Saxo1, Saxo5, Saxo6, Saysd1, Sbsn, Scamp5, Scarf2, Scg5,
Scgb3a1, Scn1a, Scn4a, Sco2, Scp2d1, Sct, Sctr, Sdhaf1, Sdhaf3, Sdhd, Sdsl, Sec14l3, Sec14l5, Sec24b, Sec31b, Secisbp2l, Selplg, Sem1, Sema4b, Senp2, Senp7, Senp8, Septin9, SERPINA1, Serpina1f,
SERPINA3, Serpina6, Serpina7, SERPINB1, Serpinb12, SERPINB3, Serpinb6a, Spic, Serpinb7, Serpinb9, Serpinc1, Serpine2, Setd6, SETSIP, Setx, Sez6, Aig1, Sft2d1, Sftpd, Sfxn4, Sgip1, Sgk3, Sgpp2, Sh2d1b1, Sh2d5,
Sh3bgrl, Sh3bp1, Shbg, Shd, Shfl, Shisa4, Shisal2a, Siae, Sidt2, Siglece, Sirpb1a, Sirt3, Skap1, Skic3, Slc10a5, Slc12a1, Slc15a1, Slc17a2, Slc17a7, Slc20a1, Slc22a13, SLC22A9, Slc23a1, Slc24a4, Slc25a19,
Slc25a2, Slc25a21, Slc25a27, Slc25a3, Slc25a34, Slc25a35, Slc25a36, Slc25a39, Slc25a4, Slc25a42, Slc25a5, Slc26a5, Slc26a9, Slc27a1, Slc27a5, Slc2a12, Slc2a2, Slc2a7, Slc2a8, Slc30a3, Slc30a8, Slc34a1, Slc35b2, Slc36a2, Slc37a4,
Slc38a1, Slc38a6, Slc39a2, Slc39a3, Slc39a7, Slc45a4, Slc48a1, Slc4a1ap, Slc5a10, SLC5A4, Slc5a7, SLC60A2, Slc6a11, Slc6a12, Slc6a20b, Slc6a6, Slc6a9, Slc72a1, Slc9a1, Slc9a2, Slc9a7, SLCO1A2, Slco4a1, Slco4c1, SLFN12L,
Slmap, Slpi, Smarcb1, Smco2, Smim12, Smim18, Smim22, Smim39, Smim46, SMIM47, Smim9, Smpx, Smyd5, Snapc5, Snf8, Snn, Snrnp27, Snrpa1, Snx10, Snx17, Snx20, Snx24, Snx31, Snx6, Soat1,
Sod3, Sowahd, Spaca7, Spag4, Spag6, Spag8, Spam1, Spart, Spata2l, SPATA31F1, Spata45, Spcs3, Spem1, Spem3, Spice1, SPIN2B, SPINK9, Spint4, Spmip1, Spmip11, Spmip2, Spns1, Spock1, Spock2, Spon2,
Spop, Sptbn4, Sptbn5, Sptlc3, Srgn, Srp54a, Ssbp2, Ssc4d, Ssh1, Ssh3, Ssr4, Sstr2, Sstr5, Ssu2, SSX4B, St14, St18, St8sia3, St8sia4, Stard3nl, Stard4, Stat1, Stc1, Stip1, Stk16,
Stk38, Stk4, Stmnd1, Stoml1, Stpg4, Sts, Stx8, Styx, Sult2a1, Sun1, SUPT20HL2, Supt5, Supv3l1, Sv2a, Svil, Svs3a, Sycn, Sycp3, Syde1, Syndig1l, Syne1, Syngr3, Synj2, Synj2bp, Synpo,
Syt12, Syt15, Syt4, Sytl4, Taar2, TAAR8, Taar9, Tacr1, Tada2a, Taf1b, Tagap, Tapbp, Tarbp2, TAS2R10, TAS2R13, TAS2R14, Tas2r142-ps5, Tas2r146-ps1, Tasl, Tbc1d13, Tbc1d21, Tbc1d2b, Tbc1d9, Tbc1d9b, Tbck,
Tbpl2, Tbx22, Tbx4, Tbxa2r, Tcaim, Tcerg1, Tcf12, Tcf20, Tcf23, Tcf7l2, TCL1B, TCP10L, Tdrd12, Tecpr1, Tectb, Teddm1a, Tek, Tent5d, Tepsin, Tert, Tes, Tesc, Tesmin, Tet1, Tet3,
Tex13b, Tex13d, Tex36, Tex38, Tex48, Tex9, Tfcp2l1, Tfdp2, Tff1, Tff2, Tfpi2, Tgds, Tgfbi, Tgfbr3, Thap4, Them5, Thoc6, Thumpd1, Tiam2, Tigar, Timm10b, Timm50, Timm8b, Timm9, Timp3,
Tincr, Tjp2, Tktl2, Tlcd4, Tlcd5, Tle1, Tle2, Tle6, Tlr1, Tlr7, Tm4sf20, Tm9sf4, Tmbim1, Tmc6, Tmc8, Tmem120b, Tmem123, Tmem126b, Tmem128, Tmem131, Tmem138, Tmem147, Tmem161a, Tmem161b, Tmem17,
Tmem171, Tmem174, Tmem179, Tmem182, Tmem184b, Tmem184c, Tmem185b, Tmem210, Tmem220, Tmem232, Tmem233, Tmem234, Tmem242, Tmem266, Tmem268, Tmem270, Tmem278, Tmem35a, Tmem35b, Tmem39a, Tmem50a, Tmem50b, Tmem53, Tmem61, Tmem63c,
Tmem64, Tmem72, Tmem74b, Tmem86a, Tmem91, Tmem92, Tmem94, Tmigd1, Tmprss6, Tmsb10, TMSB4Y, Tmt1a, Tmx4, TNFRSF10D, Tnfrsf11a, Tnfrsf1a, Tnfsf10, Tnfsf18, Tnni1, Tnni2, Tnp1, Tns4, Togaram2, Tom1l2, Tomm40,
Tomm6, Tonsl, Top1mt, TP53TG5, TP63, Tpcn1, Tpcn2, Tpd52l2, Tpgs1, Tph2, Tpm1, Tpsb2, Tpsg1, Tpst1, Tpte, Tpx2, Traf3ip3, Trafd1, Trap1, Trappc10, Trappc12, Trappc3l, Trappc6b, Trh, Trim16,
Trim23, Trim27, Trim28, Trim33, Trim40, Trim47, Trim5, TRIM6-TRIM34, Trim72, Triml2, Trir, Trmt10a, Trmt2a, Trmt44, Trmt5, Trmt61a, Trmt9b, Trmu, Trp53inp1, Trp53inp2, Trp53rkb, Trpm4, Trpm6, Trpm7, Tsbp1,
Tsc22d2, Tsen2, Tsg101, Tshr, Tspan32, Tspan7, Tspo2, Ttc28, Ttc36, Ttc39b, Ttc39c, Ttf1, Ttf2, Ttll8, Ttpal, Ttyh1, TUBA3C, Tuba4a, Tubb4a, Tubgcp4, Tuft1, Tvp23a, Twf2, Txn2, Txndc11,
Txnl1, Txnrd2, U2af1l4, Ube2b, Ube2q2, Ube2v2, Ube2w, Ube2z, Ubl5, Ubqln1, Ubqln3, Ubr2, Uchl3, Ucp1, Uevld, Ufm1, Uggt1, UGT1A3, Ugt1a6a, Ugt1a7c, Ugt2a1, Ugt2a3, Unc13d, Unc45b, Upk3b,
Uqcc1, Uqcc5, Uqcrh, Uroc1, Urod, Usp21, Usp25, Usp35, Utp23, Uts2b, Uxt, Vash1, Vcan, Vdr, Vil1, Vipas39, Vmac, VN1R4, VN1R5, Vps25, Vps35l, Vps39, Vps50, Vps72, Vrk1,
Vsig10, Vsig4, Vstm2b, Vstm4, Vta1, Vwa3b, Vwce, Vwf, Wapl, Wasf3, WASHC2C, Wdfy4, Wdr24, Wdr54, Wdr55, Wdr59, Wdr77, Wdr83os, Wdsub1, Wee1, Wfdc11, Wfs1, Whamm, Wnt10a, Wnt2,
Wwp1, Xcr1, Xkrx, Xpa, Xrcc1, Xrcc2, YAE1, Ybx2, Yjefn3, Yju2, Ykt6, Ypel1, Ypel3, Zan, Zbtb47, Zc3h10, Zc3h12a, Zc3h12b, Zc3h14, Zc3hav1, Zdhhc4, Zfand1, Zfat, Zfp143, Zfp148,
Zfp30, Zfp316, Zfp322a, Zfp354a, Zfp382, Zfp385c, Zfp445, Zfp473, Zfp523, Zfp579, Zfp628, Zfp641, Zfp661, Zfp691, Zfp740, Zfp768, Zfp770, Zfp775, Zfp865, Zfp879, Zfpm1, Zfr2, Zic3, Zmiz2, Zmpste24,
Zmym1, Zmynd15, ZNF233, ZNF274, ZNF34, ZNF420, ZNF429, ZNF469, ZNF597, ZNF644, ZNF721, ZNF724, ZNF747, ZNF780A, ZNF845, Znrf1, Znrf2, Zpbp2, Sp2, Zscan21, Zscan29, Zup1, Zyg11a, Zyx
